Organism: Homo sapiens
Source: Enrichr library ARCHS4 TFs Coexp
Set type: genes whose expression correlates most with the named gene across public RNA-seq samples
Resource: http://amp.pharm.mssm.edu/archs4

Genes (299):
USP15 LRRC37A15P AGO4 ZNF407 SLFNL1 TNFAIP3 SETD1B MACF1 SMG1P1 KIAA1328 KMT2A CTD-2207O23.3 MED13L ATG2B SMG1P3 AP000769.1 ATP11B KDM2A TRIM38 VPS13D SYNE1 ZNF609 RNF169 GOLGA2P5 ARID4B
BCL2 DDX6 TMEM14EP HIVEP1 NUFIP2 RBBP6 PEAK1 ELK4 MYCBP2 RREB1 SYNE3 TRPM7 CTB-133G6.1 RANBP2 MCL1 RP11-488L18.4 PHC3 CCDC112 HIPK1 RAPGEF6 ZBTB37 DENND3 MLLT6 BTAF1 EPB41
CTC-550B14.1 KDM5A CREBBP WASH5P NSD3 NSD1 NAP1L4P1 HERC1 SPG11 MBNL1 BOD1L1 FNBP4 XRN1 NR2C2 SCAF11 LRRC37A2 SETD5 UBN2 PRKCH STK10 RP11-686D22.10 CYTH1 IKZF3 DOCK2 NCOR1
AP000347.2 REL ADAMTSL3 CASP8 LENG8 NFKBIZ MORC4 SNRK KDM6B GAB2 SORL1 ARAP2 MDM4 BRAF PHF3 FAM241A RBL2 PARP8 BAZ2B CLK3 NFAT5 PELI1 OGT SZT2 TAF1
DDX17 GOLGA5P1 CYTIP SPEN HLA-DQA1 MARF1 MAP3K1 RBM39 NPIPB5 DOCK11 SIK3 NLRP1 ERN1 NLRC5 HMGXB4 KANSL1 GOLGA8B TET2 CYLD RGPD6 PER1 SMG1 NPIPB4 RP11-124L9.2 STK4
N4BP2L2 AKNA ZNF292 HELZ LNPEP MCTP2 SREK1 ZNF276 SETX SP100 RHOH CHMP4BP1 VPS13C GTF2IP20 GVINP1 SLFN12L RIC1 YLPM1 RICTOR PTPRC UBR5 WDR26 AHSA2P KDM4C VPS13A
KDM7A BAZ2A SRSF5 DMXL2 DOCK8 AFF1 ATXN1L BRD1 NAIP MED13 LRRC37A4P EVL CENPC VPS13B PARP15 ITGA4 TRAPPC10 PHF12 CDK12 BRD2 SSH2 ARHGAP26 PARP14 CEP350 EPC1
SMARCA2 RBM5 DNAH1 ABHD17AP1 POLR1HASP NUMA1 ARID1B CD226 NOTCH2NLA SMG1P2 DENND4A LRBA RSRC2 MAP3K2 PHF1 SRRM2 NFATC3 GPCPD1 PCNX1 PLEKHM1P1 TCP11L2 SYNE2 DICER1 USP24 ETS1
ANKRD12 DYRK1A SMCHD1 TEP1 ITSN2 RGPD8 BPTF CLK1 FAM153A PIKFYVE ZFC3H1 RP11-274B21.1 SLC12A6 BIRC6 RERE LRRC37A3 ITK SMCR8 ATM MBD5 UTRN BRD10 PCF11 RP11-925D8.3 SETD2
ACIN1 KMT2D GPATCH2L ZBTB1 WNK1 CEP192 RP11-437B10.1 AKAP13 SF3B1 NLRC3 SON ANKRD44 RP11-419C5.2 DOCK10 FYB1 CCDC88C SFT2D2 UBR4 BLOC1S6 ATAD2B CREBRF OGA ALMS1 ZBED6 SFSWAP
CHD8 MGA STARD9 KDM3A MORC3 TUT7 SF1 ASH1L POLR2J3 NBPF19 HECTD4 AHNAK AFF4 CHD1 KMT2C ZC3H11A PRRC2C RORA KMT2E LRRFIP1 CHD3 BLTP1 LYST HAPSTR1 GOLGB1
HIVEP2 DNHD1 PRDM2 RNF213 JMJD1C NIPBL TRIP12 PIK3R1 GOLGA8A HELB ZZEF1 RESF1 LRRK2 USF3 GIGYF2 RBM33 GPATCH8 RGPD5 USP34 ATXN7 CFLAR ATP9B ANKHD1 KAT6A

Set: CHD2 human tf ARCHS4 coexpression
